Organism: Sus scrofa
Source: Gene Ontology annotations
Aspect: molecular function
Evidence codes: IBA biological aspect of ancestor; IEA electronic annotation

Genes annotated directly (1):
- KDM1A (lysine demethylase 1A): enables, IEA

Genes annotated directly: enables, IEA; IBA (4):
- HR (HR lysine demethylase and nuclear receptor corepressor)
- JMJD1C (jumonji domain containing 1C)
- KDM3A (lysine demethylase 3A)
- KDM3B (lysine demethylase 3B)

Genes annotated directly: enables, IBA; IEA (10):
- A0A287A468
- A0A287AC28
- A0A8W4FPJ7
- I3LDQ8
- KDM4A (lysine demethylase 4A)
- KDM4B (lysine demethylase 4B)
- KDM4C (lysine demethylase 4C)
- KDM7A (lysine demethylase 7A)
- PHF2 (PHD finger protein 2)
- PHF8 (PHD finger protein 8)

GO term: histone H3K9 demethylase activity
Catalysis of the removal of a methyl group from a modified lysine residue at position 9 of the histone H3 protein.
Identifier: GO:0032454
Synonyms: histone demethylase activity (H3-K9 specific); histone H3-K49 demethylase activity; histone H3-methyl-lysine-9 demethylase activity
Parent terms: is a histone H3 demethylase activity
Child terms with annotated genes: histone H3K9me/H3K9me2 demethylase activity (6); histone H3K9me2/H3K9me3 demethylase activity (8)
